# GO0001649 osteoblast differentiation

Organism: Rattus norvegicus
Source: miEAA, miRWalk GO mature

microRNAs (4):
rno-miR-1-3p rno-miR-133a-3p rno-miR-23b-3p rno-miR-29b-3p
